response to gamma radiation (GO:0010332)
Caenorhabditis elegans, WormEnrichr library Coexpression Predicted GO Biological Process 2018

Set type: genes predicted for the term from their co-expression with genes already linked to it

Genes (141):
aagr-1, aagr-2, aak-1, abcf-3, abt-4, acly-2, aex-1, alx-1, asp-3, asp-5, asp-6, atl-1, C01B10.3, C26B9.5, C49C3.9, cars-1, catp-6, cct-4, chc-1, clc-1, cnt-1, cpr-3, cpt-2, cra-1, csr-1,
ctsa-1.2, cua-1, cyld-1, cyp-33C7, cyp-33C9, dars-1, dct-17, dyci-1, ears-1, egl-45, ego-1, F11F1.1, F22G12.4, F44E7.4, F46F11.1, F56D2.5, F56F10.1, fat-2, fln-1, gba-1, gcn-1, gcs-1, glna-1, gmps-1, gop-1,
haf-2, haf-7, him-6, hipr-1, hmt-1, hsp-1, hsp-6, hsp-90, htp-3, hzl-1, iars-1, iars-2, inpp-5K, ints-1, ipla-1, K10C3.5, K12H4.7, kars-1, klf-1, lars-1, lec-8, letm-1, lys-2, marc-6, mars-1,
met-2, mlst-8, msh-6, mut-14, nars-1, nmy-2, npp-14, npp-6, nsun-2, nuo-5, ocrl-1, pad-1, pgp-3, pgp-5, pitr-1, polq-1, ppk-3, ppw-1, prg-1, psme-4, puf-8, pygl-1, qars-1, qns-1, R05D3.12,
rde-1, rde-12, rme-1, rme-8, rod-1, rpl-11.1, rpl-7, rps-3, rps-4, rrf-3, sart-3, skih-2, slc-17.6, slfl-5, sma-4, smg-1, smgl-1, spd-5, spl-3, swt-6, T04A8.7, T19D12.4, tars-1, tat-1, tat-3,
tbc-9, tpp-2, trpp-8, ubr-1, vars-1, vha-6, vha-7, vps-11, vps-54, Y32F6A.5, Y47G6A.5, Y51A2D.13, Y54E10A.11, Y54E2A.4, znfx-1, zyg-9
